Organism: Homo sapiens
Source: Gene Ontology annotations
Aspect: biological process
Evidence codes: IMP mutant phenotype

Genes annotated directly (2):
- ZFP36L1 (ZFP36 like 1 zinc finger CCCH-type): involved in, IMP PMID:27182009
- ZFP36 (ZFP36 zinc finger CCCH-type): involved in, IMP PMID:27182009

Further genes annotated to more specific terms (5):
SFRP4, SERPINB13, PIAS4, MIR4516, GSN

GO term: regulation of keratinocyte apoptotic process
Any process that modulates the frequency, rate or extent of keratinocyte apoptotic process.
Identifier: GO:1902172
Parent terms: is a regulation of epithelial cell apoptotic process
Regulates: regulates keratinocyte apoptotic process
Child terms with annotated genes: negative regulation of keratinocyte apoptotic process (1); positive regulation of keratinocyte apoptotic process (4)
